GO term: protein domain specific binding
Species: Caenorhabditis elegans
Database: Gene Ontology annotations
Description: Binding to a specific domain of a protein.
Identifier: GO:0019904
Synonyms: protein domain-specific binding
Parent terms: is a protein binding
Child terms with annotated genes: SH3 domain binding (4); PDZ domain binding (4); LIM domain binding (3); POZ domain binding (1); SAM domain binding (1); SH2 domain binding (2); BH domain binding (2); PTB domain binding (1); armadillo repeat domain binding (1); death domain binding (1); ankyrin repeat binding (3); WD40-repeat domain binding (1); MATH domain binding (2)
Aspect: molecular function
Evidence codes: IEA electronic annotation; IPI physical interaction

Genes annotated directly (26):
- sas-6 (Spindle assembly abnormal protein 6): enables, IPI with sas-5 PMID:15665853
- num-1 (Numb-related protein 1;PID domain-containing protein): enables, IPI with pkc-3 PMID:11134024
- uig-1 (PH domain-containing protein;Protein vav): enables, IPI with pxl-1 PMID:21633109
- vpr-1 (Major sperm protein): enables, IPI with vab-1 PMID:18555774
- vab-1 (Ephrin receptor 1): enables, IPI with vpr-1 PMID:18555774
- lim-8 (PDZ domain-containing protein): enables, IPI with pxl-1 PMID:21633109
- ppfr-1 (Serine/threonine-protein phosphatase 4 regulatory subunit 1): enables, IPI with mel-26 PMID:23918937
- ric-19 (Resistance to inhibitors of cholinesterase protein 19): enables, IEA
- unc-95 (LIM domain-containing protein unc-95): enables, IPI with pxl-1 PMID:21633109
- aspm-1 (Calponin-homology (CH) domain-containing protein): enables, IPI with lin-5 PMID:19219036
- elc-1 (Elongin-C): enables, IPI with lrr-1 PMID:20978077
- Y57G11C.22 (PRKCA-binding protein): enables, IEA
- lov-1 (Location of vulva defective 1): enables, IPI with atp-2 PMID:15563610; IPI with stam-1 PMID:17581863
- rme-1 (Dynamin-type G domain-containing protein): enables, IPI with alx-1 PMID:17997305
- elb-1 (Ubiquitin-like domain-containing protein): enables, IPI with lrr-1 PMID:20978077
- gld-3 (Defective in germ line development protein 3): enables, IPI with fbf-1 PMID:12431376
- unc-40 (Netrin receptor unc-40): enables, IPI with madd-2 PMID:20627077
- ndc-80 (Kinetochore protein ndc-80): enables, IPI with rod-1 PMID:24231804
- mex-5 (Zinc finger protein mex-5): enables, IPI with plk-1 PMID:18199581; IPI with plk-2 PMID:18199581
- F54C8.7 (AH domain-containing protein): enables, IEA
- hmp-2 (Armadillo/beta-catenin-like repeat protein;Beta-catenin-like protein hmp-2): enables, IPI with magi-1 PMID:19551147
- pkc-3 (Protein kinase C-like 3): enables, IPI with num-1 PMID:11134025
- rod-1 (Kinetochore-associated protein rod-1): enables, IPI with ndc-80 PMID:24231804
- atp-2 (ATP synthase subunit beta, mitochondrial): enables, IPI with UniProtKB:P98161 PMID:15563610; IPI with lov-1 PMID:15563610
- mxl-1 (Max-like protein 1): enables, IPI with mdl-1 PMID:9764821
- mex-6 (Zinc finger protein mex-6): enables, IPI with plk-1 PMID:18199581; IPI with plk-2 PMID:18199581

Further genes annotated to more specific terms (24):
rab-8, unc-15, unc-89, nhr-25, elks-1, aat-6, rab-10, mig-10, ced-4, ced-12, snf-6, scpl-1, mek-1, mei-1, sao-1, abi-1, ldb-1, swan-1, vang-1, cul-3, rab-35, ubc-9, ced-13, daf-2
